NIPBL (Homo sapiens): relations recorded in MSigDB transcription factor motif sets

NIPBL has its expression controlled by AHR; AR; ATP12A; CEBPG; CRX; E2F1; E2F4; EGR1; ELK1; ETS1; ETS2; FOXA1; FOXC1; FOXF2; FOXI1; FOXJ1; FOXO4; FOXQ1; GABPA; GABPB1; GABPB2; GCM1; GFI1; GTF2A1; GTF2A2.
NIPBL has its expression controlled by GTF3A; HNF4A; HOXA9; IL10; IRF8; ITGAL; MAZ; MEIS1; MYB; NFE2L1; NFIL3; NR3C1; ONECUT1; PAX2; PAX4; PCBP1; PGR; PITX2; POU1F1; POU2F1; RB1; RELA; REPIN1; RXRB; SOX5.
NIPBL has its expression controlled by SP1; SPI1; SRY; TFAP4; TFDP1; TFDP2; TGIF1; TP53; VDR; ZEB1; ZHX2; ZIC2.